Compound: AMG-900
Species: Homo sapiens
Database: DGIdb

Targets (5):
- AURKA (aurora kinase A): inhibitor; ChEMBL, ClearityFoundationClinicalTrial, GuideToPharmacology, MyCancerGenome, TALC
- AURKB (aurora kinase B): inhibitor; ChEMBL, ClearityFoundationClinicalTrial, GuideToPharmacology, MyCancerGenome, TALC
- AURKC (aurora kinase C): inhibitor; ChEMBL, ClearityFoundationClinicalTrial, GuideToPharmacology, MyCancerGenome, TALC
- CCNE1 (cyclin E1): ClearityFoundationBiomarkers
- MYC (MYC proto-oncogene, bHLH transcription factor): ClearityFoundationBiomarkers
